CEBPE (CCAAT enhancer binding protein epsilon)
Homo sapiens, ChEA3 tissue library, heart

Content: genes co-expressed with the factor in samples of this tissue

Co-expressed genes (300):
PMPCAP1, AC008155.2, AC005077.7, RP11-2G1.2, RP11-411B10.8, RP11-1053O12.1, SUB1P2, DNM1P38, OR7E87P, IGLC7, RPL6P5, GTF2IP8, RP11-294C11.5, GJA10, CTD-3233P19.8, OR5AO1P, TRAV3, RP3-422G23.4, RPS3AP35, RPL15P4, RP11-427E4.1, CTC-260E6.12, IGLV2-5, TUBB7P, AC078899.3,
OR7E136P, TRAV17, IGHV1OR15-1, RP11-294C11.4, RP1-215K18.4, IGHV3-72, OR7E115P, TKTL2, GNAT1, CTD-3187F8.6, OR4K8P, OR4K11P, INSM2, IGKV2D-30, TRAV6, RP11-286B5.1, RP11-385M4.2, KIR2DP1, AC011742.3, CTC-490E21.13, U40455.1, STRADBP1, AL022345.10, RP11-1217F2.9, AC108032.1,
TRAV12-3, DUX4L46, CDK2AP2P3, ECM1P1, CHIAP3, RPL23AP68, KIR2DL2, IGLV3-12, SPATS1, GTF2IP2, RP11-241I20.1, OR7E103P, RP3-359N14.1, RP11-313I2.5, HSFY3P, CCDC182, PEBP1P3, RP11-662I13.1, KCNK16, KRT17P6, RBM48P1, FTLP12, GPR32P1, CABP2, AC093716.1,
MRGPRD, KRTAP12-4, RP11-191L9.5, CYP4F34P, SUMO2P18, OR1X5P, IGHV3-38, TPD52L3, RPL23AP29, TRBVB, LILRP1, MRPS6P4, RP11-568G20.2, RP11-64C12.7, AC005229.7, FIGLA, NDUFB4P5, CTD-2228K2.2, OR10V1, RP11-432M8.19, CTC-339O9.2, KRTAP19-8, TOPAZ1, RP11-169L17.5, FRG2EP,
COX6CP12, CYCSP20, RP1-72A23.3, RP11-126O22.9, TCEA1P1, MRPS33P3, PRPS1L1, CCNG2P1, AC002486.3, AC007204.3, AC105402.3, DAMA-236L13.19, AP001187.11, RP11-411B10.5, IGHV3-63, RP11-63K6.5, LIN28AP2, UBE2Q2P12, RP11-335E8.1, RP5-1106H14.1, NDUFA12P1, GS1-590J6.2, DASS-312M4.10, SOD1P3, RP3-323B6.1,
OR7E140P, USP9YP2, TRAV29DV5, OR52E7P, RPL7AP69, RP11-757O6.4, DNAI2, IGHV3-22, DDX39AP1, RAD17P1, RP11-219I21.1, RP11-753B7.2, OR6C70, SMCP, CTB-127M13.1, HMX2, PIEZO1P1, OR9A4, OR1G1, RP11-763B22.11, TRAV21, RP11-399K21.5, RAC1P1, IGHV3-79, CT45A3,
NIPA2P4, AC004069.1, KRTAP10-5, RP11-409K20.7, VENTXP3, MTCO2P5, IGHV3-64, PGGT1BP1, OR7E31P, WBP2P1, NRBF2P1, CCNQP1, XXBAC-BPGBPG24O18.1, RP1-13D10.5, MTND1P28, IQCF4P, MMP27, AC005722.4, RPL12P40, KRTAP17-1, PHF5AP1, SPATA31D1, RP11-297B17.2, MEMO1P4, LCE5A,
IL9RP4, RPL12P39, RP11-632K21.3, CES1P2, SAA3P, TGM6, FUNDC2P4, RP11-404F10.6, SSU72P1, RP11-455J15.1, RPL21P12, AC233755.2, OR51A1P, TMF1P1, RP11-316M21.9, RP11-83M16.1, COX6CP3, RP11-168P6.2, FKBP1AP3, TRBV28, MRGPRX1, TCP11X1, RP11-688D15.2, AC007326.9, ST6GALNAC2P1,
MRPL22P1, MTCYBP19, CTD-2160D9.1, LACTBL1, BPY2DP, OR2V2, RP11-303G3.10, AL672296.1, RP11-109F19.1, RP3-468B3.4, RP11-703P11.1, SNX19P1, NLRP9P1, TRAJ30, OPN1MW3, MAGEB18, QTRT1P1, MTCO1P7, RPL7AP56, RP11-313I2.13, TSPY10, OR7E97P, MT4, SLC6A18, RP11-61F5.1,
RP11-1267H10.3, OR7E96P, OR56B3P, RP11-495P10.4, RP11-448N11.2, AC005178.1, KIR2DS5, GTF2IP6, IGHV7-81, RPS26P34, SNRPD2P2, RP11-158I3.1, EEF1DP6, CHCHD2P3, TRAV20, IGLV3-22, RP11-428G5.1, RP11-191H23.1, UBE2V1P3, SPZ1, MTATP6P20, ASNSP6, TIMM17BP1, PROS2P, LHFPL7,
NOBOX, AC092646.1, KIF2B, PIEZO1P2, ATP5MGP3, SNRPGP17, MROH4P, RP11-434D2.11, BCAS2P1, DGAT2L7P, RPSAP64, LHX3, AC006026.12, UNC93B5, RCC2P3, COX5AP2, OR4Q1P, THAP12P6, ZNF861P, DUSP5P2, IGKV7-3, IGHV7-40, ABCF2P1, IFNA14, RCBTB2P1,
SSU72L6, RP11-64C12.9, CMB9-14B22.1, KRTAP29-1, PRAMEF36P, RP11-478L17.1, FGFR3P6, CTD-2230M5.3, RP11-39H3.1, RP11-315O8.1, TRAV8-6, EIF3KP3, GU182343.5, RP4-576H24.5, RPS27P26, RP13-77O11.11, AP000275.64, RP11-320J16.1, RP11-497J7.4, MTND4P19, IGHV3-13, UBTFL2, HLA-DRB9, PCMTD1P1, RP11-520H14.1
